TG(18:1(11Z)/18:4(6Z,9Z,12Z,15Z)/20:4(5Z,8Z,11Z,14Z))
Homo sapiens, Harmonizome dataset HMDB Metabolites of Enzymes

Link: http://www.hmdb.ca/metabolites/HMDB49586
Set type: metabolite
Association: protein-metabolite associations by manual literature curation
Measurement: association by literature curation

Genes (34):
APOA1, APOA4, APOA5, APOB, APOC3, APOE, CD36, CEL, CES1, CETP, CPT1A, CPT1B, CPT2, DGAT1, DGAT2, LIPA, LIPC, LIPE, LIPF, LIPG, LPL, MGLL, MOGAT1, MOGAT2, MOGAT3,
MTTP, P4HB, PLB1, PNLIP, PNLIPRP1, PNLIPRP2, PNPLA3, PNPLA4, SLC27A1
